# SOX13 (SRY-box transcription factor 13)

Organism: Homo sapiens
Source: ChEA3 tissue library, urinary
Content: genes co-expressed with the factor in samples of this tissue

Co-expressed genes (300):
SLC44A2, SLC16A5, TMC4, TOM1L2, ADD1, PLXNB2, PLEKHA6, CPAMD8, EPB41L1, ANXA11, SH3GLB2, RGL2, HDAC7, ARHGEF10L, PROM2, FGD3, LAMA5, HS6ST1, LLGL2, TLE2, TLE5, GRB7, MLLT6, SEMA4A, ELF3,
GAK, DAB2IP, PLXNB1, TRPV6, CNKSR1, MADD, CDC50B, ZFP36L2, WWP2, PTGER4, TMC6, ADGRF1, PCDH1, ADCY6, PGAP3, HOOK2, LTBP3, RERE, PRICKLE4, SLC15A2, DDR1, MMEL1, CTDSP1, EPS8L1, D2HGDH,
GATA2, TMEM63A, GATA3, MPRIP, IGKV2OR2-10, ELMO3, CTSH, MBD6, WNT7B, NPEPL1, MCF2L, VSIR, CRIP2, NAPRT, AGFG2, POLM, SMIM5, ARHGEF17, PRR15, NDRG2, AP1M2, PLEKHG3, SRGAP3, LIMCH1, IFT140,
CBX7, LRP5, RECQL5, PLEKHA7, VGLL1, VILL, THEM6, HIP1R, RBPMS, TBX2, RBM47, SRC, CLMN, ITPKB, BAIAP3, PPP2R2B, DEGS2, FCSK, ARSH, PFKL, FGFR3, TMEM175, DCAF11, ARHGAP23, RAI1,
ZFYVE28, SLC9A8, TNS2, NHSL3, TJP3, CAMK2N1, PLPP1, PRSS22, MAFK, EEIG1, OTUD1, PIK3C2B, MTMR9LP, TNK2, SLC44A3, ECHDC2, RGL3, SHROOM2, OBSL1, TMEM94, PPP1R13B, TNS3, EML3, TAF1C, RBBP8NL,
TRPM4, MPPED2, PLA2G6, ERBB2, CRACDL, LMF1, IL17RE, ACACB, DNM2, TMEM8B, KIAA1217, JADE2, UBA7, ARHGEF16, HDAC10, DNAAF9, C1orf210, MXD4, SLC45A3, TMEM127, SREBF1, VWA1, MAPK8IP3, TMT1A, ZBTB4,
RP13-766D20.1, MYO15B, CPZ, ADAMTSL2, KB-1269D1.8, NBEAL2, CASKIN2, TINAGL1, KAZN, ABTB1, FOXQ1, DVL3, ROGDI, CDC42EP4, RP11-81M19.3, LRCH4, AMT, SCTR, PNPLA7, GTF2IRD2B, GORASP1, HS3ST1, ILDR1, SPPL2B, AQP2,
ABO, MYH14, TEF, RALGPS1, SH3BP2, CDC42BPG, GPRC5C, ST3GAL4, CAMK2G, METRNL, JDP2, CTDSPL, PYROXD2, TRAPPC12, PALM3, SLC29A3, STAT6, SLC52A3, MUC1, FHIP2B, ALPG, ATOH8, JMJD7-PLA2G4B, CDK18, TNFRSF21,
CAPN1, MOB3C, ERMP1, TSPOAP1, GPR78, TNFAIP2, CALCOCO1, SHANK2, ALS2CL, BCAM, ARHGAP27, EXD3, RP11-478C6.1, PLCD1, RAB40C, DTX4, TSNARE1, RAPGEF3, RIPK4, SCPEP1, GSDMD, TBC1D17, RABEP2, MB, SLC38A10,
KCNC3, B3GALT4, TRERF1, PTPRS, CHKB, SPINT1, PXN, NUMA1, DOCK6, ZNF362, MISP, TRIM8, ELF5, NCOR2, PROKR2, ZNF76, MICALL2, AC234582.1, ZNF862, TMEM198B, MYO3B, TLE6, NTN4, ARRDC1, KIF12,
ERBB3, OBSCN, FBXW4, HOXB3, NEDD9, SLC27A1, LRP10, HES1, TBC1D8, CNGA1, PVRIG2P, TIMP3, PLVAP, SH3YL1, CTDSP2, MIDN, SLC45A4, MFSD6L, SIN3B, RP11-205A8.3, TMEM204, EPN3, RAB43, DGAT1, SGSM3,
RANBP3L, BAG1, CTNND1, ADCY5, LYRM9, FGFR2, DGLUCY, ARSD, FAM174B, CGN, RAB5B, SERINC2, RNPEPL1, MYLIP, SLC25A29, ULK1, ALOX5, POU2AF2, TMCO4, PITPNM2, ZNRF1, PILRB, PRKD2, TMEM125, GPR160
